microRNA set: cell aggregation (GO:0098743)
Species: Homo sapiens
Database: miEAA, GO Annotations indirect mature

microRNAs (10):
hsa-miR-6778-3p hsa-miR-4292 hsa-miR-4772-3p hsa-miR-4485-5p hsa-miR-1281 hsa-miR-6890-3p hsa-miR-4308 hsa-miR-6791-5p hsa-miR-1304-3p hsa-miR-7113-3p
